Transcription factor: HSFY1 (heat shock transcription factor Y-linked 1)
Species: Homo sapiens
Database: ChEA3, ARCHS4 co-expression library
Content: the 300 genes whose expression follows the factor's most closely across public RNA-seq samples

Co-expressed genes (300):
AKAP4 HSFY2 CABS1 SPATA31D5P GARIN6 SPATA31D1 SPATA31D3 TRIM42 PPP1R2C GARIN3 CCDC54 KIF2B SPATA31C2 DUSP21 TXNDC2 SPATA31A3 TSSK2 SPATA31A1 TPPP2 SPATA31F1 TBC1D28 GTF2IP12 SPANXN5 RNF151 PRM2
PRR30 SPZ1 CTAGE1 UBQLNL ODF1 SPATA31C1 SPATA3 TMCO5B HMGB4 SMCP SPATA31A5 GOLGA6D LELP1 FSCB CDY2A SRRM5 GOLGA6B PDSS1P2 ACSBG2 CCDC196 ADAM6 GTSF1L NUP210P1 CDY1 GARIN1B
PRM1 GOLGA6A TBC1D3F OR2H1 MS4A14 TNP1 RNASEH1P2 PRYP4 BOD1L2 BPY2 BPY2B BPY2C XKRY NSUN4 UBQLN3 BPIFA3 FAM187B TBC1D3P1 GARIN5B PRSS37 H2BW1 GTF2IP20 OR7E156P DNAJB8 SPATA31F2P
LRTM3 TBL1YP1 TSSK6 OR7E104P HOMER2P2 XKRYP7 TCP11 TBC1D3G GOLGA6L10 SPPL2C CALR3 TBC1D3P2 ACTRT2 CST8 IQCF6 LRRC37A6P GOLGA6L7 VN1R32P FAM186A NPIPB6 GOLGA6L2 GOLGA6L22 OR11K1P TBC1D3B TSSK1B
TPD52L3 LRRIQ4 ZCCHC13 PGK2 PRM3 H1-7 ACTL7B CFAP144P1 RGS22 PRYP3 SPATA32 MROH5 RNASE11 FBXO39 NCOR1P1 SUN5 PRNT HSFY1P1 TRMT5 LRRC37A9P ADIG FNDC8 GIGYF2 NPIPB7 PAGE3
GARIN2 GOLGA6L3P NPIPB4 TMEM31 GOLGA6L5P CPAP CIMAP1D ACTRT1 GOLGA8T TMEM191C TBC1D26 CAPZA3 DRICH1 CCDC188 PCSK4 SPANXN1 GOLGA6L6 AKAP3 EVX2 AXDND1 GOLGA6C SPATA31A6 HOMER2P1 UBL4B RGPD3
GARIN4 ARL2BPP3 LRRC37A11P RNF148 SMKR1 TSPAN16 GOLGA2P6 FUNDC2P2 SPATA31E1 GOLGA8F CCDC185 CLK2P1 IQCF2 SLC35G6 PRSS58 MEIOC LRRC37A12P FAM238B CCDC187 TEX38 ETNK2 HSPA1L SUMO1P1 CIMIP4 CSNK1G2P1
CABYR LRRC37A3 TMEM191A RAD21L1 SH3GL3 CCDC63 SPATA31F3 EIF4BP8 POLR1HASP AARS1P1 ST6GALNAC2 ELOA2 CFTRP3 LINC01347 GOLGA8G VN1R2 AGAP13P AKNAD1 UBE2DNL DAZ4 H1-9P TTLL8 SPATA19 SPATA12 STPG3
MARCHF10 ERICH2 ACTL7A ZIM2 TTLL6 NPIPB15 SSMEM1 TEKT5 CATSPER4 ANKRD30BP3 MYH7B SLC25A1P3 AP1S2P1 TOX4P1 DNAJB3P ARGFX GOLGA6L17P KLHL10 SPATC1 SLFNL1 SPMAP2L GAS2L1P2 SSUH2 ZDHHC19 AFG1L
ZPBP TBC1D3H RNF32 OR5E1P ACTL9 TBC1D3I FAM153A ABT1P1 OR7E101P ZP3RP EVX1 NEFHP1 RPL31P57 PIWIL1 ACTG1P17 RGPD8 HLA-F GOLGA8K SPACA4 DNAJC4 ANKRD53 ISG20L2 CYLC2 PFN3 TDH
KRT33A NCOR1P2 CBY2 IRGC LMNTD2 DNAAF3 LRRC52 CSTL1 CATSPER3 HCN4 USP6 MROH7 SPDYE10 GTF2IP2 TSKS SATL1 PROCA1 SOX30 TP53TG3HP SIGLECL1 ALMS1 ETDB RTP5 SLC26A8 DBIL5P
LTV1 CCER1 LOXHD1 OAZ3 GOLGA8O GARIN1A GOLGA6L4 TMCO2 TRBV7-1 CCDC136 HNRNPLP2 OR6X1 FAM209B SPATA31A7 SPEM1 LPIN1 TBL1Y CTAGE6 RPL17P43 LRRC37A17P TMPRSS4 TSSK3 TMEM191B RNF133 IL1RAPL2
